# Enterocyte, Colon

Organism: Homo sapiens
Source: CellMarker 2.0
Tissue: Colon
Condition: normal

Marker genes (4):
- SLC26A3 (solute carrier family 26 member 3): experiment (PMID 31753849)
- TMEM37 (transmembrane protein 37): experiment (PMID 31753849)
- ALPI (alkaline phosphatase, intestinal): experiment (PMID 31753849)
- FABP2 (fatty acid binding protein 2): experiment (PMID 31753849)

Cell Ontology: CL:0000584
Papers: Single-cell transcriptome analysis reveals differential nutrient absorption functions in human intestine. The Journal of experimental medicine 2019 (PMID 31753849)
